# dislocated

Organism: Homo sapiens
Source: Harmonizome dataset GeneRIF Biological Term Annotations
Set type: biological term
Association: gene-biological term associations from literature-supported statements describing functions of genes
Measurement: association by literature curation

Genes (11):
APOB DERL1 FAF2 FUS HSP90AA1 HSPA8 MMP1 NOS1 RAB13 TJP1 VASP
